Organism: Bos taurus
Source: Gene Ontology annotations
Aspect: molecular function
Evidence codes: IBA biological aspect of ancestor; IEA electronic annotation; ISS sequence or structural similarity

Genes annotated directly (6):
- ENTPD1 (ectonucleoside triphosphate diphosphohydrolase 1): enables, ISS; IBA; IEA
- ENTPD2 (ectonucleoside triphosphate diphosphohydrolase 2): enables, IBA
- ENTPD3 (ectonucleoside triphosphate diphosphohydrolase 3): enables, IBA
- ENTPD5 (ectonucleoside triphosphate diphosphohydrolase 5 (inactive)): enables, ISS; IBA; IEA
- ENTPD6 (ectonucleoside triphosphate diphosphohydrolase 6): enables, IEA
- ENTPD8 (ectonucleoside triphosphate diphosphohydrolase 8): enables, ISS; IBA; IEA

GO term: UDP phosphatase activity
Catalysis of the reaction: UDP + H2O = UMP + phosphate.
Identifier: GO:0045134
Synonyms: UDP phosphohydrolase activity; uridine-diphosphatase activity
Parent terms: is a nucleoside diphosphate phosphatase activity
